breast adenocarcinoma
Mus musculus, Alliance of Genome Resources disease annotations

A breast carcinoma that originates in the milk ducts and/or lobules (glandular tissue) of the breast.

Identifier: DOID:3458
Synonyms: adenocarcinoma of breast; adenocarcinoma of the breast; mammary adenocarcinoma
Parent terms: is a adenocarcinoma; is a breast carcinoma
Child terms with annotated genes: mammary Paget's disease (1)
Evidence codes: IEA electronic annotation

Associated genes (10):
- H19 (H19, imprinted maternally expressed transcript): marker via orthology, IEA based on H19 (Hsa)
- Brca1 (breast cancer 1, early onset): implicated via orthology, IEA based on BRCA1 (Hsa)
- Cat (catalase): marker via orthology, IEA based on CAT (Hsa)
- Mxi1 (MAX interactor 1, dimerization protein): implicated via orthology, IEA based on Mxi1 (Rno)
- Ccne1 (cyclin E1): implicated via orthology, IEA based on CCNE1 (Hsa)
- Tnf (tumor necrosis factor): implicated via orthology, IEA based on TNF (Hsa)
- Cyp1b1 (cytochrome P450, family 1, subfamily b, polypeptide 1): marker via orthology, IEA based on Cyp1b1 (Rno)
- Fgfr3 (fibroblast growth factor receptor 3): implicated via orthology, IEA based on FGFR3 (Hsa)
- Muc1 (mucin 1, transmembrane): marker via orthology, IEA based on MUC1 (Hsa)
- Ksr1 (kinase suppressor of ras 1): implicated via orthology, IEA based on KSR1 (Hsa)

Further genes annotated to more specific terms (1):
Erbb2
